# Highly expressed in Centroblast

Organism: Rattus norvegicus
Source: miEAA, Cellular miRNAome Highly expressed mature

microRNAs (8):
- rno-let-7c-5p
- rno-let-7d-5p
- rno-let-7f-5p
- rno-let-7g-5p
- rno-miR-103-3p
- rno-miR-140-3p
- rno-miR-25-3p
- rno-miR-423-5p
